retinitis pigmentosa 13
Rattus norvegicus, Rat Genome Database disease ontology annotations

A retinitis pigmentosa that has material basis in mutations in the PRPF8 gene on chromosome 17p13.3.

Identifier: DOID:0110403
Synonyms: PRPF8-RELATED CONDITION; PRPF8-RELATED DISORDER; RP13
Parent terms: is a autosomal dominant disease; is a retinitis pigmentosa
Evidence codes: ISO sequence orthology; ISS sequence or structural similarity

Genes annotated directly (2):
- Crb1 (crumbs cell polarity complex component 1): ISO from ClinVar PMID:16936081
- Prpf8 (pre-mRNA processing factor 8): ISO from CTD; ISO from OMIM; ISO from ClinVar PMID:11468273; 1 more
